# FADU

Organism: Homo sapiens
Source: Harmonizome dataset CCLE Cell Line Gene CNV Profiles
Set type: cell line
Association: gene-cell line associations by copy number variation of gene across cell lines
Measurement: copy number variation by microarray

Cell line derived from squamous cell carcinoma of the hypopharynx. (Experimental Factor Ontology, EFO_0002178)

High copy number (1245):
SHISAL1, BCORL1, IGSF1, LINC00207, PRR32, CERK, MIR3201, UTP14A, MCTS1, FIRRE, OCRL, TM2D3, DCAF12L2, DCAF12L1, LINC00898, LINC00229, C1GALT1C1, CT47A7, CT47A4, CT47A3, CT47A2, CT47A1, CT47A9, CT47A8, APLN,
ZDHHC9, GLUD2, OR4F15, CUL4B, CT47B1, ELF4, XPNPEP2, CT47A6, CT47A5, ACTRT1, SMARCA1, OR4F6, SASH3, RTL6, OR13H1, BNC2, GRAMD4, CT47A12, CT47A11, CT47A10, SYNE3, GLRX5, SCARNA13, SNHG10, TCL6,
TCL1B, TCL1A, GSKIP, PAPOLA, VRK1, AK7, TUNAR, ATG2B, DICER1, MIR3173, C14orf132, BDKRB2, BDKRB1, DICER1-AS1, RHOJ, SERPINA3, SERPINA4, SERPINA5, SERPINA13P, SERPINA12, GPHB5, PRIMA1, COX8C, GSC, SERPINA9,
SERPINA11, LYSET, SERPINA6, MOAP1, SERPINA1, PPP4R4, SERPINA10, GON7, IFI27L2, UBR7, IFI27, IFI27L1, CCDC197, FAM181A, FAM181A-AS1, BTBD7, TC2N, DDX24, OTUB2, NDUFB1, ASB2, CPSF2, ATXN3, FBLN5, CHGA,
GOLGA5, TRIP11, CATSPERB, LGMN, ITPK1-AS1, TDP1, TTC8, FOXN3-AS2, FOXN3-AS1, EFCAB11, EML5, RIN3, MCAT, TTLL12, BIK, FOXN3, PSMC1, NRDE2, TSPO, KCNK13, GPR68, TTLL1, DGLUCY, RPS6KA5, PPP4R3A,
SNORA11B, LINC00642, CCDC88C, PHF21B, SPATA41, LINS1, ALDH1A3, ASB7, SELENOS, LRRK1, CHSY1, LOC100507472, SNRPA1, EFCAB6-AS1, SLC24A4, MPPED1, MIR3664, SHANK2-AS1, MIR548K, TBC1D22A, FADD, KIAA0930, MIR1249, MIR4762, UPK3A,
RIBC2, SMC1B, FBLN1, CLMN, WNT7B, SIRAL2, LOC730668, ATXN10, TARS3, MIRLET7B, MIR4763, PANX2, TRABD, EFCAB6, PRR34-AS1, PRR34, LINC00899, MIRLET7A3, MIR3619, MIRLET7BHG, RNASEH2C, KAT5, SNX32, SIPA1, MIR4489,
RELA, MIR4690, MUS81, CFL1, PCNX3, CST6, BANF1, EIF1AD, CATSPER1, GAL3ST3, SF3B2, KCNK7, C11orf68, MAP3K11, DRAP1, CTSW, EFEMP2, CCDC85B, FIBP, ZNRD2, ZNRD2-DT, FAM89B, EHBP1L1, OVOL1, FOSL1,
PCSK6, AP5B1, PKDREJ, GTSE1-DT, CDPF1, TTC38, TRMU, GTSE1, CELSR1, PPARA, MIR612, LTBP3, SCYL1, NEAT1, FRMD8, MALAT1, SLC25A45, CDC42EP2, TIGD3, POLA2, DPF2, LOC284933, MIR4535, PNPLA3, PNPLA5,
SAMM50, SULT4A1, NUP50-DT, NUP50, SART1, TSGA10IP, GRK3, ITPK1, PACSIN2, CALM1, SLC25A5-AS1, PGRMC1, SLC25A5, ATP1B4, MIR766, TMEM255A, STEEP1, LAMP2, UPF3B, ZBTB33, UBE2A, NDUFA1, SEPTIN6, RHOXF1, RNF113A,
NKAPP1, NKRF, SOWAHD, RPL39, SNORA69, CERS3, SPANXN3, SPANXN2, SLITRK4, UBE2NL, CTTN, PPFIA1, ANO1, SHANK2, ADAMTS17, PPP2R5E, NFAM1, OGFRP1, LINC01310, LTO1, FGF19, CHURC1, GPX2, RAB15, PLEKHG3,
SPTB, MIR3667HG, PARVG, LINC01019, FNTB, MAX, CHURC1-FNTB, PARVB, SCUBE1, RIOX1, TCF20, SEL1L, ACOT6, SNORA79, MIR4505, GTF2A1, PNMA1, IRX1, ACOT4, ZNF410, ENTPD5, DNAL1, FAM161B, PTGR2, MIR4709,
NPC2, ISCA2, FCF1, PROX2, AREL1, RPS6KL1, DLST, VRTN, SYNDIG1L, ABCD4, VSX2, LTBP2, PGF, ZC2HC1C, EIF2B2, MLH3, POLDIP3, A4GALT, ARFGAP3, ATP5MGL, CYB5R3, RNU12, MIR548AE2, KLC2, RAB1B,
SLC25A43, TMEM105, LINC00482, SLC38A10, PACS1, FRMPD2, MOV10L1, MLC1, UNC79, VCX, CCND1, MIR4740, NEK9, WDR89, AKAP5, ZBTB25, ZBTB1, TEX21P, HSPA2, PPP1R36, MTHFD1, SGPP1, SYNE2, ZBED4, LOC90834,
BRD1, FGGY, ERG28, ESR2, PCNX1, LOC145474, SNORD56B, NUMB, MIR3186, STON2, CEP128, DIO2, DIO2-AS1, KLHL13, PRR5, BBOF1, ALDH6A1, ASPSCR1, NOTUM, STRA13, MYADML2, PCYT2, NPB, MAFG, SIRT7,
PYCR1, MAFG-AS1, FASN, MIDEAS, HGS, MRPL12, ANAPC11, SLC25A10, ALYREF, ARHGDIA, PPP1R27, GCGR, P4HB, MCRIP1, ARL16, RFNG, LRRC45, DCXR, RAC3, GPS1, DUS1L, YLPM1, SECTM1, CD7, UTS2R,
TEX19, FAM47B, ACYP1, TMEM151A, YIF1A, CNIH2, TTC7B, KIAA1210, MAGEB16, IL17REL, TSPAN10, PDE6G, OXLD1, CCDC137, ESRRB, SIPA1L1, LRRC74A, ANGEL1, VASH1, PNPLA4, FOS, LINC01220, TMED10, TGFB3, GPATCH2L,
IFT43, PIM3, CRELD2, FLVCR2, BATF, TTLL5, ZFYVE1, DCAF4, RBM25, PAPLN, SLIRP, SLIRP-OT1, ALKBH1, ADCK1, JDP2, WDR45B, HEXD, CYBC1, NARF, ZDHHC22, CIPC, IRF2BPL, FOXK2, GPR65, HISLA,
SPATA7, KCNK10, ACOT2, ACTG1, NPLOC4, FAAP100, FSCN2, CFAP47, GSTZ1, NOXRED1, TMED8, VIPAS39, AHSA1, ISM2, SAMD15, DPF3, RRP7BP, POMT2, MIR1260A, NGB, TMEM63C, FGF4, DONSON, IFNAR1, IL10RB-DT,
CRYZL1, IFNGR2, IFNAR2, SLC5A3, ATP5PO, TMEM47, LINC00649, NKAP, FGF3, GALC, TAFA5, RAB40B, FN3K, FN3KRP, TBCD, ZNF750, MRPS6, NRXN3, ALG12, PSEN1, OGFOD3, SON, GART, DNAJC28, TMEM50B,
LINC01148, ZC3H14, RYR2, SPTLC2, FLRT2, CSNK1D, SLC16A3, ITSN1, FAM47A, CBX6, NPTXR, DNAL4, FAM227A, CBY1, SUN2, TOMM22, JOSD1, GTPBP1, ARHGAP8, QTGAL, FAM47C, DYNLT3, XK, CYBB, FAM86C2P,
CCDC57, ACTN1, HERC2P2, MIR4669, SNW1, RGS6, PTPN21, KDELR3, KCNJ4, DMC1, DDX17, SAXO1, COQ6, RPGR, MIR21, METRNL, SRPX, AKAP14, TSHR, ADAMTSL1, AIP, PITPNM1, CABP2, CDK2AP2, MAFF,
RPL7A, ADAMTS13, SURF1, SURF2, SURF4, MED22, SNORD36A, SNORD36C, SNORD36B, STKLD1, SNORD24, REXO4, FAM163B, CACFD1, MYMK, ADAMTSL2, SLC2A6, GPKOW, PRAF2, WDR45, TFE3, CCDC120, GRIPAP1, KCND1, OTUD5,
DBH, NUDT8, GSTP1, DOC2GP, NDUFV1, GTF3C5, GFI1B, TSC1, FCN1, SLC38A5, FTSJ1, PORCN, BRD3OS, BRD3, RNU6ATAC, FCN2, MIR3689D2, MIR3689D1, MIR3689C, MIR3689B, MIR3689A, MIR3689F, MIR3689E, NR0B1, VMP1,
CNTLN, SYP, PLP2, PRICKLE3, MIR3152, TMEM184B, TUBD1, CSNK1E, DGKK, SNHG33, MCF2L2, H2AP, MRPS2, PIERCE1, PAEP, PPP1R26, PPP1R26-AS1, LCN1, OBP2A, TBX10, TMEM134, CABP4, LCN9, GLT6D1, KCNT1,
SOHLH1, LINC01502, CAMSAP1, OLFM1, GTF3C4, OBP2B, GBGT1, RALGDS, ABO, SURF6, TTC39B, CER1, LOC389705, MAGEB2, MAGEB3, MAGEB1, MAGEB4, LINC00583, PQBP1, TIMM17B, ERAS, PIM2, SLC35A2, PCSK1N, MAGIX,
SPACA9, TYRP1, LURAP1L, SARDH, SLFN11, WDR5, SLC16A8, PICK1, TMEM250, NACC2, IL10RB, BAIAP2L2, LOC401557, EBP, WDR13, GLOD5, TBC1D25, WAS, RBM3, SUV39H1, SH3GL2, ENTR1, PMPCA, SNAPC4, DNLZ,
CARD9, LINC02907, PAGE1, GAGE12C, GAGE1, GAGE6, GAGE12H, GAGE12B, GAGE12D, GAGE12E, GAGE12G, GAGE5, GAGE4, GAGE13, GAGE8, FOXP3, PPP1R3F, GAGE7, GAGE12I, GAGE12J, GAGE12F, GAGE2D, GAGE2E, GAGE2A, GAGE2B,
GAGE2C, MIR548F5, SERHL2, MPDZ, CFAP77, BARHL1, TTF1, DDX31, CCDC171, FREM1, CCNB3, AKAP4, PAGE4, PSIP1, SNAPC3, NRARP, LANCL3, ALDH3B2, LHX3, ACY3, UBAC1, DMAC1, HDAC6, GATA1, NFIB,
C9orf163, AK8, INPP5E, SEC16A, LRRC26, MIR3621, ANAPC2, RNF208, TMEM203, NDOR1, CIMIP2A, RNF224, SLC34A3, CYSRT1, TUBB4B, TPRN, SSNA1, SGSM3, LINC00879, SERHL, SSX5, SSX3, SSX1, COL5A1, SACK1F,
LOC100130899, MIR602, GK, EHMT1, TASL, ENTPD8, NSMF, NOXA1, PRR5-ARHGAP8, ZDHHC21, MED27, EDF1, MAMDC4, PHPT1, RAPGEF1, UCK1, CCDC22, SSX8P, SSX7, LINC01235, MIR502, MIR188, MIR501, MIR532, MIR362,
MIR500A, MIR500B, MIR660, USP27X-DT, USP27X, TUBBP5, PRRG1, PPP4R3C, MCHR1, STPG3-AS1, STPG3, NELFB, TOR4A, HINT3, GRAP2, TNRC6B, ADSL, ZMYND19, ARRDC1-AS1, ARRDC1, POMT1, SNORD62B, SNORD62A, PRRC2B, VENTXP1,
TRAF2, MIR4479, C8G, LCN12, FBXW5, UHRF2, IL33, NTNG2, SETX, AJM1, MIR4292, LCNL1, CLIC3, PTGDS, PAXX, CACNA1F, MIR1281, CLCN5, SLC37A1, RXRA, TAB3, ST13, MIR4766, LCN8, DPP7,
MAN1B1, GRIN1, MRGPRF, INSL6, DNAJB7, ENTHD1, ZNF630, AK3, CDC37L1, PLPP6, SPATA6L, MIR101-2, RCL1, DPH7, MRPL41, SLC1A1, GLDC, SHOX2, RSRC1, MAGEB18, RRP7A, MAGEB6, TPD52L3, RANBP6, MIR4665,
RBX1, LCN15, CCDC183, RABL6, CCDC183-AS1, TMEM141, ENTPD2, MAN1B1-DT, LINC02908, FUT7, UAP1L1, NPDC1, ABCA2, SAPCD2, PDGFB, FTHL17, MIR33A, FAM120C, KDM4C, DCAF8L1, DCAF8L2, MAGEB10, MFSD1, RARRES1, GFM1,
LXN, MIR3919, IQCJ, CBX7, NEGR1, DIPK1B, SNHG7, LOC100128593, LCN6, SNORA17A, SNORA17B, LCN10, ATF4, RPS19BP1, VAV2, CACNA1I, INSL4, PHETA2, NAGA, RLN1, XPNPEP3, CD274, MLF1, MIR4673, PNPLA7,
CHADL, APOBEC3C, MLANA, ERMP1, BRD10, MIEF1, APOBEC3D, PLA2G6, APOBEC3B, SLC25A17, SNORD43, RPL3, SNORD83A, SNORD83B, SNORD139, LOC100506472, TAB1, MGAT3, SYNGR1, MRTFA, NSUN3, BAHCC1, APOBEC3H, TG, IL12A,
SMDT1, NDUFA6, AGPAT2, MIR4674, EGFL7, MIR126, PA2G4P4, LINC00886, PLGRKT, SLC66A1LP, PTX3, POTEM, APOBEC3A, APOBEC3G, APOBEC3F, L3MBTL2, WBP2NL, DHFR2, DKFZP434A062, GPSM1, SEPTIN3, RIC1, CCDC134, PDCD1LG2, PHF8,
SCHIP1, IQCJ-SCHIP1, QSOX2, VEPH1, CCNL1, LINC00881, LINC00880, TOB2, PHF5A, SCARNA23, ZFAT-AS1, TNFRSF13C, SHISA8, SMIM45, CENPM, CBLL2, RANGAP1, STX19, C22orf46P, ARL13B, YY2, LEKR1, WNK3, POLR3H, ACO2,
CSDC2, PMM1, ARX, POLA1, PCYT1B, TEF, RLN2, PHEX-AS1, ITIH6, SREBF2, SNU13, TPCN2, PTPRD, CHRNA6, MIR30D, MIR30B, CELP, LOC286094, CACNA1B, CCN4, NDRG1, PHEX, CNKSR2, XRCC6, DESI1,
SUPT20HL1, PDK3, PTCHD1, SSX6P, ATP6V1H, DDX53, ZFAT, ST3GAL1, ZC3H7B, TSR2, FGD1, SNORA11, MAGED2, GEMIN8, EGFL6, MEI1, TCEA1, RGS20, MBTPS2, SMPX, KLHL34, CYP2D6, CYP2D7, NDUFA6-DT, MRPL15,
GLRA2, DSC2, SOX17, ZFX-AS1, EIF2S3, PRDX4, SUPT20HL2, SOAT1, TRO, PFKFB1, LINC01203, ARSL, TLR7, MSL3, APOBEC3A_B, GNL3L, RP1, CD248, TCEANC, LYPLA1, LOC400927, SMS, DSC3, LOC100505835, LINC00906,
MOSPD2, FANCB, CXorf58, ZFX, KLHL15, ACOT9, FAM9C, APEX2, ATXN3L, MXRA5, LINC01546, PRKX, ARSH, ARSD, TLR8-AS1, TLR8, TMEM68, PRPS2, OPRK1, RIN1, B3GNT1, BRMS1, SLC29A2, OFD1, TRAPPC2,
RAB9A, LOC100129520, HCCS, VEGFD, ASB11, PIGA, CEL, ASB9, SBF1P1, APOO, TMSB4X, GS1-600G8.3, ARSF, PROS1, GPM6B, EIF1AX, RPS6KA3, SCARNA9L, CHRNB3, LYN, CDKAL1, GRIA3, BEND2, CA5B, INE2,
AP1S2, ZRSR2, BMX, CLTRN, SAT1, MIR548AJ2, GYG2, XKR4, SMIM19, SCML1, RAI2, MYEOV, TGS1, NPAS4, MRPL11, MAGEC2, CTHRC1, FZD6, LOC729609, MIR23C, MAP7D2, VDAC3, SLC25A32, ACE2, GRPR,
PRMT2, MIR3151, BAALC-AS1, BAALC-AS2, GLIS3-AS1, SYTL5, DKK4, BCLAF3, DCAF13, SH2D1A, STAG2, JAK2, RS1, CDKL5, SCML2, CCDC87, ZDHHC24, IL1RAPL1, ATP6V1C1, ACTN3, CTSF, SLC20A2, RNF19A, SLEAR, S100B,
FBXO43, POLR2K, BAALC, RBM4B, PABPC1, PDHA1, SPANXN4, RAP2C, STK26, XIAP, PHKA2-AS1, PHKA2, BBS1, RBM14, CCS, RBM4, RBM14-RBM4, CA5BP1, POLB, MIR548AX, RBBP7, S100G, REPS2, ARHGAP36, SH3KBP1,
ANKRD46, YWHAZ, PELI3, ADGRG2, SPTBN2, SPAG1, MIR4768, MAP3K15, OTOL1, KLF10, GLIS3, AZIN1, MIR548A3, MIR5680, RRM2B, FRMD7, MIR4471, THOC2, PPEF1, TXLNG, CTPS2, IKBKB, SPACA5B, FRMPD4, ZNF706,
DPP3, LINC00645, SNX31, NACA4P, NHS, DIP2A, ARL14, UBR5, HS6ST2-AS1, MBNL3, SPTSSB, B3GALNT1, PPM1L, RCE1, LRFN4, ENOX2, SPACA5, ODF1, LINC00869, H2BC18, PABIR2, MIR450A1, MIR450A2, MIR424, MIR503,
MIR450B, MIR542, MIR503HG, CCDC160, GPC4, MIR18B, MIR92A2, MIR106A, MIR363, MIR20B, MIR19B2, TFDP3, USP26, TOP6BL, RAB33A, ZNF280C, SLC25A14, NMD3, DCSTAMP, SYT12

Low copy number (1125):
GSDMC, CHMP7, ACTN4, ADGRL3, C8A, TNFRSF10A, CDH19, KCNK5, MIR548AV, STK4-DT, DSEL, SESN3, AMELX, SYNDIG1, LINC00971, OTUD6A, EP300, FOXR2, DPY19L1P1, BTD, FLJ33581, QRICH2, ZDHHC15, RRAGB, CHODL,
PSAPL1, MEX3C, AIFM1, TOMM34, TNFRSF10A-DT, OR4F13P, DEFB109A, FHIP2A, FAM66A, TMX3, DOK6, ELOA3BP, ELOA2, ELOA3DP, ELOA3P, CDH7, ME2, CSMD3, ZNF490, LOC643542, AVL9, LOC649352, FAM66E, MIR5011, LOC254896,
TNFRSF10D, BEX1, SPIN2A, KLF8, UBQLN2, FAAH2, ZXDB, SPIN3, UQCRBP1, SLC37A2, DIAPH1, ZBTB7C, CCDC102B, SNORD58A, SNORD58C, SNORD58B, RPL17, MIR1539, LOC646862, ZNF584, RPS5, C18orf32, RPL17-C18orf32, PODN, MIR4743,
ELAC1, NXF3, ZNF324B, ZNF446, SLC27A5, ZNF324, CNTNAP3B, LINC01630, LAMA3, GLRX2, RO60, MIR1278, B3GALT2, EIF4EBP1, ADRB3, GOT1L1, STAR, ASH2L, LSM1, BAG4, DDHD2, LETM2, PLPP5, ZNF703, PLPBP,
LOC728024, ERLIN2, TM2D2, ADAM32, HTRA4, BRF2, ADGRA2, RTL4, CRYBB2, ZXDA, LPIN1, ZNF536, LOC729950, LINC00698, MIR4744, MIR3202-2, MIR3202-1, MIR718, IRAK1, L1CAM, LIPG, MRO, RAB11FIP1, ADAM5, LOC100130964,
PLEKHA2, ADAM3A, ALG1L2, NSD3, IDO1, TCIM, UCHL5, C18orf54, STARD6, ZBTB45, FLRT3, SPIN2B, TKTL1, MIR105-2, MIR105-1, MIR767, OR2T35, SMAD7, TMEM187, BGN, ADAM18, PIAS2, CFAP53, CXXC1, MBD1,
MAGEA1, ZNF275, ADAM2, TXNL1, SERPINB13, SERPINB12, MAPK4, TACC1, SERPINB2, VPS4B, HMSD, KDSR, SERPINB7, EBLN2, SERPINB3, SNORA37, POLI, FECH, NARS1, BOD1L2, ST8SIA3, DYNAP, MC4R, GRIK1-AS2, LOC100190986,
NPIPB3, SMG1P3, SLC7A5P2, SMAD4, RABL2B, GABRQ, INSYN2B, MIR3591, CETN2, MIR122, CCDC68, RAB27B, SSR4, PDZD4, HCFC1, AVPR2, NAA10, RENBP, ARHGAP4, LOC100505549, PMAIP1, MIR4320, POU1F1, CHMP2B, MIR4795,
KATNAL2, TRIM28, LOC100505474, TEX10, SERPINB4, LOC257396, MOCS2, ZNF654, C3orf38, HTR1F, CGGBP1, PPP4R2, LOC400654, SERPINB10, CDH20, SHROOM2, SORCS2, ZCCHC2, LINC03042, TUBGCP6, SYCE3, KLHDC7B, MAPK8IP2, ADM2, NCAPH2,
SCO2, LMF2, MIOX, HDAC10, MAPK12, TNFRSF10C, SKA1, ACR, MAGEA3, OR51B5, ST8SIA5, EOLA1-DT, EOLA1, MAGEA8, FATE1, ZNF532, RPL23AP82, DUSP9, IDH3G, PLXNB3, SRPK3, PNCK, SLC6A8, BCAP31, ABCD1,
SYK, LMAN1, LINC00320, GRP, RAX, CACNA1C, ZFP92, VGLL3, CHMP2A, UBE2M, FGFR1, DYM, SERPINB5, GRIK1, SPATA31A6, ARSA, CHKB-DT, MAPK11, NCAM2, TEX2, MAGEA12, MTM1, TMEM185A, MTMR1, HMGB3,
MIR2114, EOLA2-DT, VMA21, GPR50, MIR4330, CNGA2, MIR452, MAGEA4, MAGEA10, PLK2, GAPT, CCNQ, LINC00317, ZNF521, OACYLP, CPLX4, HSPA13, TREX2, TLK1, MIR5688, USP17L3, USP17L8, MZF1, SHANK3, OR4F21,
ONECUT2, FST, NDUFS4, DCC, LINC-ROR, PHLPP1, TYMP, RBM11, MAGEA11, CHKB, EOLA2, MAGEA5P, LOC100533997, ADAM9, DOCK2, MBD2, MIR125B2, MIRLET7C, MIR99A, BTG3, LINC03147, C21orf91-OT1, SAMSN1-AS1, LOC388813, PDZRN3,
LINC00308, SNX18, HSPB3, RNF138P1, MCIDAS, CCNO, MIR449C, MIR449B, MIR449A, GPX8, DHX29, MTREX, GZMK, GZMA, ESM1, LOC100131691, MIR4529, SERPINB8, MIR5687, PLPP1, ACTBL2, MIR581, RNF152, BRCA1, PELO,
PLXNB2, ANKRD55, DDX4, IL31RA, CSAG1, CD99L2, PASD1, IL6ST, GABRE, CADM2-AS2, SEC11C, ATP8B1, C21orf91, CXADR, SAMSN1, ABCC13, CDC20B, LIPI, LINC01549, CENPBD2P, GPBP1, RELCH, DENND6B, SELENOO, GMDS,
C2CD2, SETD9, MIER3, ITGA2, PRRG3, ATP2B3, NRIP1, CHST11, ALPK2, ACSM5, ARHGAP6, MAP3K1, WDR87, LOC644554, ZNF781, ZFP30, ZNF607, ZNF540, ZNF571-AS1, ZNF571, ZNF573, ZNF569, SNORA36C, PLEKHF1, POP4,
C19orf12, THSD7B, SNORD92, SNORD53, WDR43, SBF1, ZNF527, SLC38A9, NBDY, IDO2, ZNF875, ZNF793, ZNF570, HLA-DOB, GALNT18, AAK1, LOC284412, CLIP4, TMPRSS15, PCARE, TNFRSF11A, TRMT61B, SPDYA, SLC1A7, TFF1,
RSPH1, TFF2, TMPRSS3, MAGEA6, ARL15, VSTM2B, LOC100505716, URI1, LINC00305, TCF4, NPIPB5, SMG1P1, PPP1CB, TFF3, CNTNAP3, HAUS7, SMIM11, KCNE2, LINC00310, ZNF850, ZNF383, PPP6R2, MACROD2-AS1, LOXHD1, UMODL1-AS1,
ZNF295-AS1, ZBTB21, SERPINB11, PNMA5, ZNF790, SATB2-AS1, POTED, MIR99AHG, ZNF567, ZNF566, LOC728752, GGT8P, CAMK2D, PLB1, CTIF, FOSL2, ZNF260, ZNF382, ZNF529, NSDHL, SNX17, EIF2B4, GTF3C2-AS1, ZNF513, TRIM54,
KRTCAP3, FNDC4, MPV17, NRBP1, GCKR, SLC30A3, IFT172, UCN, DNAJC5G, GTF3C2, FTH1P3, PPM1G, EMILIN1, KHK, PRR30, PREB, ABHD1, SLC5A6, OST4, CGREF1, TCF23, SPATA31H1, ATRAID, ITGA1, FOXI3,
LOC654342, CIB4, CIMIP2C, PLAAT5, YPEL5, MAJIN, GPHA2, NAALADL1, SNX15, ARL2-SNX15, SAC3D1, ARL2, BATF2, TM7SF2, ZNHIT2, CDCA5, VPS51, ZFPL1, SATB2, PIGN, ZNF790-AS1, LOC100507140, MAIP1, MIR1277, RTTN,
ZNF585A, CFLAR-AS1, ZNF585B, BZW1, HYCC2, STK32B, CFLAR, CENPA, MRPL33, CCDC121, GPN1, SUPT7L, AGBL5, TMEM214, MAPRE3, SLC4A1AP, RPIA, SPMIP9, EIF2AK3, BABAM2-AS1, SLC22A9, SLC22A10, POLR2G, TMEM179B, TMEM223,
TAF6L, CEBPZ, SULT6B1, CEBPZOS, SNHG1, SNORD30, SNORD31, SLC3A2, SNORD22, SNORD25, SNORD27, SNORD26, SNORD29, SNORD28, TRAK1, PPP2R5B, CDC42BPG, MRPL49, SYVN1, FAU, CATSPERH, ZBTB3, EHD1, HNRNPUL2, SLC22A20P,
TTC9C, HNRNPUL2-BSCL2, ZNF345, CLIC6, ZNF420, PDE9A, LHCGR, MIR3156-3, PNMA3, STON1, AOX1, FOXN2, TYW5, IL13RA1, ZCCHC12, PPP1R21, INTS5, GANAB, B3GAT3, C11ORF48, EEF1G, ROM1, CSKMT, TUT1, UQCC3,
UBXN1, SNORA57, BSCL2, LRRN4CL, GNG3, SLC22A6, CHRM1, ORC2, LOC100288911, FEZ2, NDUFB3, COX7A2L, ZDHHC8, ZNF461, LOC388849, TRMT2A, RANBP1, MIR3618, KIAA1328, CASP10, LOC728819, SLC35F6, KCNK3, OLIG1, SELENOI,
MTA3, HAAO, OXER1, HADHB, QPCT, SLC22A25, RBKS, TSLIG3A, ANKRD36BP2, PRKD3, DYNC2LI1, GPATCH11, WDR74, STX5, NXF1, IDS, EIF2AK2, ZNF829, LONRF3, LINC00160, LOC375196, TMEM178A, MIR558, KCTD18, CYP1B1,
SGO2, C2orf69, LGALS12, PLAAT4, PLAAT2, SPINDOC, ZFTA, RTN3, NIF3L1, CLK1, PPIL3, SPATS2L, AOX2P, KCNG3, LOC388942, LINC02898, PKDCC, NAP1L2, NAP1L6P, PABPC1L2B, PABPC1L2A, FAM226A, FAM226B, MEN1, MAP4K2,
SLC22A11, SLC22A12, RASGRP2, NRXN2, MIR4329, GCLC, MIR1306, STS, MIR4263, ITSN2, SLC3A1, PPM1B, DPYSL5, OLIG2, LCLAT1, GAREM2, HADHA, PFN4, TP53I3, FKBP1B, SF3B6, TOGARAM2, ADGRF3, LINC01126, ZFP36L2,
SIX3, LINC01121, SIX2, CAPN1, MYADML, ABCG5, NDUFAF7, CD226, MIR192, MIR194-2, HNRNPLL, CDKL4, THUMPD2, ZNF568, TMEM247, LINC01118, ATP6V1E2, CRIPT, RHOQ, PIGF, MCFD2, CALM2, HMGN1, WDR44, BRWD1-AS1,
ATL3, MARK2, RCOR2, MTA2, EML3, SLC22A8, VIT, CHIC1, MAP2K4P1, CDX4, USP25, ABCG1, SF1, PYGM, AMOT, DGCR8, TMEM237, FAM228A, PREPL, CASP8, ZNF512, PAXBP1-AS1, DRC1, EPCIP, OTOF,
WDCP, MFSD2B, SYNJ1, MIR4436A, MIR4765, LOC100271832, ZNF596, CFAP298, MATN3, MIR1237, RPS6KA4, LRPPRC, STRN, EHD3, CENPO, PTRHD1, DPY30, NLRC4, YIPF4, SPAST, SLC30A6, GEMIN6, MORN2, DHX57, LINC01119,
STPG4, SRSF7, MSH6, FBXO11, SH3BGR, DOCK11, BAD, GPR137, TRMT112, PPP1R14B, KCNK4, CATSPERZ, CCDC88B, PRDX5, ESRRA, STRADB, TRAK2, UMODL1, LINC00954, TTC32, PHKA1, RHD, CBR1, SETD4, CBR3,
CDC42EP3, CHAF1B, MORC3, RDH14, LBH, LINC00159, PAXBP1, EPCIP-AS1, FAM228B, MIR4760, DLG2, TCP10L, SNORA80A, URB1-DT, B3GALT5-AS1, LAPTM4A, B3GALT5, EVA1C, LINC00114, MIR802, RHOB, ABCG8, PLEKHH2, HEATR5B, RCAN1,
ATG2A, CNTN3, SNORD11, SNORD70, SNORD11B, PSMG1, BRWD1, ARHGEF33, FMR1, FMR1-AS1, LINC01426, NOP58, MIS18A, UBASH3A, SOCS5, EPCAM, MIR559, GET1, LCA5L, PLCB3, FKBP2, IGSF5, SRD5A2, MIR548AD, GEN1,
NAA40, COX8A, RAD51AP2, FZD7, CDK15, CATSPERT, FAM86DP, SLC22A24, MSGN1, NT5C1B, NT5C1B-RDH14, SIM2, LINC00323, RAB10, PLAC4, MIR3197, KIF3C, DSCAM-AS1, MIR1301, RAB3C, ATL2, FMR1NB, MRAP, URB1, GDF7,
OSR1, MIR4757, FTCDNL1, DSCR8, DSCR4, DSCR10, APOB, FLRT1, TRPT1, NUDT22, VEGFB, DNAJC4, KCNE1, ALS2, FLACC1, LOC100132741, LINC00891, LHFPL1, SPANXB1, SMC6, MPP4, BACE2, GPATCH2, UBXN2A, PIGP,
TANGO2, SOD1, SPDYC, RPL23AP53, SCAF4, ELAPOR2, DMTF1, DTNB, POMC, MIR550A2, MIR550B2, LINC00997, ZNRF2P1, DNAJC27, SOS1, MAMLD1, NCOA1, GABRA3, LOC728730, DSCAM-IT1, LDAH, ETS2, KCNK12, PCP4, SLC14A2,
SUMO1, CROCC, OGT, TAF1, INGX, CITED1, RPS4X, MACROD2, SPANXC, LDOC1, MAGEC3, VSNL1, DSCR9, ZNF284, ASXL2, ROBO1, KRTAP19-8, RIPPLY1, MORC4, RUNX1-IT1, ADCY3, PUM2, KBTBD2, MYO5B, RIPK4,
LOC645949, CAPN14, LINC00111, LINC01278, CPT1B, CHKB-CPT1B, ZC4H2, COL4A5, PSMD10, PRPS1, DNAAF6, RBM41, MX2, FERMT3, PLAAT3, SPIN4, LAS1L, FRMD8P1, EML4, GCNA, CXCR3, GDPD2, ARR3, KIF4A, PDZD11,
RAB41, PIN4, ERCC6L, RPS26P11, BCL2, LINC00632, SOX3, CDR1, LOC100133286, OR2T11, OR2T10, VPS26C, TTC3, ZNF45, LOC100379224, ZNF155, ZNF221, ZNF225, ZNF224, HUNK, ZNF230, ZNF234, ATAD2B, ZNF112, ZNF235,
MYCN, MYCNOS, RIPPLY3, PWWP3B, TBC1D8B, CLDN2, RADX, ZNF285, TCEAL3, TCEAL1, TCEAL4, KRTAP11-1, KRTAP21-3, KRTAP21-2, KRTAP21-1, BIRC6, TRAPPC12, DNMT3A, XDH, KRTAP7-1, LINC00479, EFR3B, ASB12, AMER1, MIR1468,
MIR548I4, IRS4, MAP4K3, TRPC5OS, TEX13B, GALM, VSIG1, TSC22D3, TTC7A, STIP1, MACROD1, MSH2, NALF2, YIPF6, EFNB1, KCNJ15, LINC00189, ZC3H12B, ZNF222, ZNF223, NONO, ITGB1BP2, GJB1, ZMYM3, DLG3,
P2RY4, AWAT1, FLJ44635, HDAC8, AUTS2, RNASEH1, ADI1, RNASEH1-DT, COP1, LINC01304, MAGEC1, CYRIA, LINC00113, GRIK1-AS1, LOC100505715, D21S2088E, ZNF226, ZNF227, ZNF233, TTC27, RNF128, SRBD1, SRD5A1P1, BEX2, BEX3,
TMEM31, TCEAL9, RAB40A, TCEAL7, TCEAL5, BEX4, TCEAL8, ZIC3, FGF13, KRTAP8-1, MTMR8, LINC00112, MIR510, MIR509-2, MIR509-1, MIR509-3, MIR506, MIR514B, MIR507, MIR508, EPAS1, ALG13, ZNF428, SRRM5, ZNF576,
CADM4, COL4A6, MX1, FSHR, ANKRD20A11P, PJA1, STARD8, LOC400940, SOX11, LTN1, WDR35, CYS1, KLF11, PSG3, FOXO4, SNX12, IL2RG, CXorf65, SLC7A3, EDA2R, IGBP1, RPS7, CEACAM8, SPANXD, MAMDC2
